Organism: Homo sapiens
Source: ChEA3 tissue library, all tissues
Content: genes co-expressed with the factor in samples of this tissue

Co-expressed genes (300):
TCF7 IKZF1 CD3E ETS1 ZAP70 TRBV6-6 CD5 CARMIL2 CD28 CD6 NFATC3 ITK BCL11B DGKA THEMIS TMC8 CCND3 LAT TRBV11-1 CTB-133G6.1 PRKCH OR10R2 CD7 ARHGEF1 ARHGAP45
EVL CD1E AKNA ATP2A3 CYTH1 PCED1B LDC1P CD247 TRBC1 RASGRP2 CCDC88C TFDP2 RASA3 ANTXRLP1 PIK3IP1 NLRC5 TRGV2 FCMR SUN2 NOTCH1 FYB1 PITPNM2 RASGRP1 NUP210 RASSF5
TRBV10-2 WIPF1 TRAV38-2DV8 ITGAL CARD11 TRBC2 DENND1C RBL2 CTD-2207O23.3 DENND2D GVINP1 RASAL3 NOP53 SEPTIN1 TBC1D10C DOCK8 CORO1A DOCK2 GIMAP5 TRAF3IP3 STARD5 PIK3CD PTPRC KLF2 LCK
HDAC4 STK4 SPOCK2 SASH3 GPR174 TMC6 CDK6 UBASH3A RIPOR2 CHMP7 ARHGAP30 SEPTIN9 IL16 EEIG1 DEF6 P2RY8 ATM KRT72 NLRC3 CAMK4 GRK6 ACAP1 EPHB6 GRK2 SH3TC1
GIMAP1-GIMAP5 CDC42SE1 SELPLG CD1B IL7R FGD3 MLLT6 SETD1B KLF13 JAK3 PSD4 RNF166 LDLRAP1 LRCH4 STAT5B SLC7A6 FMNL1 SEPTIN6 SH2D1A SF1 CCR12P LIMD2 TRAC CD3D TAGAP
PGGHG SEMA4D LIME1 ARHGAP4 PLCG1 TRAT1 APBB1IP RHOH DOCK10 BTN3A1 GPSM3 GIMAP1 MAZ MYO7B SF3A1 POM121 CSK ITGA4 HCLS1 HCG27 CYFIP2 CXorf65 TRRAP SPN NCKAP1L
TRGV4 GIMAP6 CYLD ATXN7 LRRC8C MAP3K1 CHD3 NLRP1 RCSD1 LCP1 DDX60 IKZF3 SSH2 FAM53B ADAMTS17 TLDC2 PASK RNF44 TMEM131L TRAV20 SLAMF6 ITPKB AC013264.1 E2F2 RAB43
IKZF2 TRBV10-3 SLFN5 KAT6A RAC2 SMAP2 FYN ARID1A MAL TRAV21 INPP4A KIAA0040 DTX1 MBNL1 PDE7A TRBV7-2 TRAPPC10 KDM2A MYO1G CDC25B TXNIP ARNT CRTC3 RP11-759F5.1 GZMM
IFI16 UHRF1 GRAPL WAS ARL4C RAG2 LCP2 FAM78A IPCEF1 STK38 ATXN2L PACS1 PDE3B PPP6R1 BTG1 BTN3A3 HLA-E CD4 TRANK1 EVI2B RGS14 KRT73 TRAV1-1 HECA ARHGEF18
MAP4K1 DDX17 MOB3A DOCK11 SELL EML3 SH3BP1 ATP8B2 ADA RP11-404O13.4 DYRK2 IL2RG ARHGAP25 RNF213 BCL2 H3C11 SKAP1 TMEM63A FCHO1 HCFC1 MSL2 HLA-B KLRC4-KLRK1 HIVEP2 PPP1R9B
SRRM2 ARRDC2 ARHGAP9 PTP4A2 RBM33 GIMAP4 ARHGEF6 SMCHD1 CD53 BACH2 CD27 ABCA7 SATB1 LDLRAD4 CCDC88B OXNAD1 ATP11B SLC12A6 CALML3 CORO7 ADCY7 CDKN1B IL17RA AL078584.1 JADE2
XCL2 ARHGEF3 H2BC7 TRABD2A PTPN6 TRBV5-1 CD48 CASP8 XPO6 HLA-A PTPRCAP STAT6 TNFAIP8 PSTPIP1 LNPEP PPM1M EMB CD38 TESPA1 TRIM14 SRCAP MYB RAG1 NFATC1 GIMAP8

Transcription factor: LEF1 (lymphoid enhancer binding factor 1)
